deoxyribonucleotide biosynthetic process
Homo sapiens, Harmonizome dataset GO Biological Process Annotations

The chemical reactions and pathways resulting in the formation of a deoxyribonucleotide, a compound consisting of deoxyribonucleoside (a base linked to a deoxyribose sugar) esterified with a phosphate group at either the 3' or 5'-hydroxyl group of the sugar. (Gene Ontology, GO_0009263)

Link: http://amigo.geneontology.org/amigo/term/GO:0009263
Set type: biological process
Association: gene-biological process associations from curated gene annotations
Measurement: association by literature curation

Genes (12):
ADK AK5 CMPK1 CMPK2 DTYMK DUT GUK1 RRM1 RRM2 RRM2B TBPL1 TYMS
